Organism: Homo sapiens
Source: ChEA3 tissue library, innate immunity
Content: genes co-expressed with the factor in samples of this tissue

Co-expressed genes (300):
NBPF4, PRR32, ZFP69B, KNOP1P1, SPATA31F3, SP9, SQLE, TDO2, ZMPSTE24, MAGEB2, RLF, XAGE1A, DCAF12L1, BARX1, HMGA1P1, NKX6-1, TMTC1, IGFBP3, XAGE1B, SMAP2, PRR16, CAP1, AR, NFYC, SLC39A14,
FOXL2, CITED4, INAVA, PINLYP, NKX2-4, SPATA31F2P, CTD-2620I22.2, YBX1, AGT, MTSS1, DYNLT5, FOXJ3, PCDHGA11, MFSD2A, ULBP2, YBX1P1, TTC29, KLHL38, NOMO1, ROBO4, ADCY8, OTX1, PPP1R2P4, UCN2, SATB2,
CSPG4P13, CARS1P2, CYP19A1, SHOX2, RP11-3J10.7, RFX8, DMRT3, C3orf80, NRG1, ISM1, COL9A2, PABPC4, TBX15, GPC3, NT5E, PPFIBP1, APOC2, PEX5L, BHLHE22, PCDH20, RP11-347H15.1, RGS13, CCL21, CMYA5, FTH1P15,
P3H1, CTPS1, ERMAP, FOXE1, ADAMTS8, AC255361.1, SPATA9, SLC25A24P2, NBPF6, MEIOB, HMGA1, MYEOV, RAB11FIP5, TRIT1, RGS16, VAV3, ZFP69, TBX18, DUSP9, PCDHB6, SHANK1, FAM216B, KCNQ4, TRPM8, SPA17,
RP5-1052I5.2, ALX4, NBPF22P, DMRT2, ZNF684, COL6A1, PTGS1, MSL3B, SYNJ2, FAM91A3P, MAP3K7CL, EXO5, ADPRHL1, RP11-550F7.1, PPT1, PTPRK, ZNF280A, RP11-726G23.10, ALKAL1, PKDCC, LRRC3B, HSPE1P3, EI24, TXNP5, RPS6KA2,
SPNS2, GLUD2, CDK6, CACNA1E, KIF17, RP11-201K10.3, SLC22A31, PERP, S100A16, FOXD1, NTSR1, ADAMTS15, WWC2, RP11-685B14.3, PPCS, GABRR2, KDM4A, ZNF117, PCDHB8, SZT2, ERLIN2, CCND1, ATP8B2, HDGF, HDAC9,
RP11-488L18.4, TMPRSS11F, DAZL, ZNF697, HSPB3, CSPG4, RP3-342P20.2, LANCL3, MYLK, ITGA5, RP11-488L18.6, RTL3, SERPINE2, POLR3D, EVA1A, WT1, NOS2, BMP8B, ABCC6, GGTLC4P, PTGES3L-AARSD1, NOMO3, TGFB3, ULBP3, HSPB7,
WIPF3, CDK20, NKX3-2, MMP8, TSPYL5, RP11-403I13.9, NT5C1A, FBXO28, FXYD6P2, SLC2A1, TBX20, WDR26, SLC20A2, HMGN2P6, SPRY2, DUSP7, RECK, PPIE, MLNR, RP11-314A20.1, RP11-353N4.5, LPAR4, MAK16, SLC20A1, COX6A1P2,
TAF5L, CD109, HS3ST3A1, C5AR2, PFKFB4, SASH1, WDR3, AMY1C, GIPC3, P3H2, KCNN2, SLC41A1, ENTR1P2, ZNF736P10Y, OLA1, EPRS1, TBX2, PHLDA1, HYOU1, RP11-889L3.4, TMEM184C, RPL13AP5, OXCT2, NOMO2, B4GALT3,
FAM86B3P, RAI14, RP11-244F12.1, NID1, CCDC144NL, MTND2P28, PRAME, TUT7, SPTLC1P1, IRGQ, RASGRF1, ERMP1, HYDIN2, CDK19, ALDH1L2, RADX, STK10, SGIP1, ALCAM, SLC4A7, FBXO32, PCSK6, PARVA, MYO1E, VSIG2,
BX842568.2, DPEP1, SH3RF1, ADAM17, CDC42SE1, RGS1, SPOCK1, TMT1B, SYNCRIP, POU4F2, RIMS3, XRCC1, SDC2, CPNE2, PCM1, TMEM215, MEIS3P2, GCSHP1, XK, RP13-444K19.1, DUSP14, UTP25, LIMS1, CHSY1, HS2ST1,
FIBCD1, MTHFD1L, DOCK6, SRF, TRNP1, SCMH1, LINC02881, HMGN2P3, RAB3GAP2, AHCTF1, HMGN2P15, RPL12P38, PRRC2A, RHBDF1, SYT3, RNASEH1P1, SLITRK4, THAP12P3, SHC1, TRAM2, KREMEN1, JCAD, SLC45A3, ABHD17AP5, TRHDE

Transcription factor: TWIST1 (twist family bHLH transcription factor 1)
